Organism: Mus musculus
Source: Alliance of Genome Resources curated wild-type expression
Aspect: anatomical structure
Further genes annotated only to more specific terms: 353

Genes expressed here (9):
- Ankk1 (ankyrin repeat and kinase domain containing 1): (TS28, immunohistochemistry) PMID:27166167
- Cdh12 (cadherin 12): (TS27, RNA in situ) PMID:20723620
- Dcx (doublecortin): (TS28, immunohistochemistry) PMID:27166167
- Gfap (glial fibrillary acidic protein): (TS28, RNA in situ) PMID:7720210
- Nav2 (neuron navigator 2): (TS27, RNA in situ) PMID:32081718; (TS28, RNA in situ) PMID:32081718
- Ncam1 (neural cell adhesion molecule 1): (TS28, immunohistochemistry) PMID:27166167
- Npas1 (neuronal PAS domain protein 1): (TS28, RNA in situ) PMID:9012850
- Pikfyve (phosphoinositide kinase, FYVE type zinc finger containing): (TS28, RNA in situ) PMID:15018809
- Reln (reelin): (TS28, RNA in situ) PMID:9182958

Structure: hippocampus layer
Identifier: EMAPA:35407
Parent terms: part of hippocampus
Child terms with annotated genes: hippocampus granule cell layer (48); hippocampus molecular layer (51); hippocampus pyramidal cell layer (297); hippocampus stratum lacunosum (64); hippocampus stratum lucidum (26); hippocampus stratum oriens (77); hippocampus stratum radiatum (84)
